Relations of Homo sapiens MAST2 in MSigDB transcription factor motif sets, through Pathway Commons

MAST2 has its expression controlled by BACH1; GTF3A; JUN; NFE2; NFE2L2; PAX4; SP1; TEAD1; TFCP2; TFDP1; ZIC3.